Organism: Homo sapiens
Source: GTRD 20.06
Method: at least one ChIP-seq meta-cluster of the factor in the promoter, -1000 to +100 bp from the transcription start site

Bound genes (23):
ENSG00000231510, ENSG00000247844, ENSG00000250666, ENSG00000251593, ENSG00000253379, ENSG00000283412, FMN2, HBG2, KBTBD4, LINC01741, LMNA, LOC101928009, LOC102724446, Metazoa_SRP, MIR302E, MIR4477A, MT-TP, NDUFS3, OR2T33, OR5M4P, TUBB8P6, Y_RNA, ZC3H11B

Factor: LAMB3 (laminin subunit beta 3)
